# cell wall modification

Organism: Candida tropicalis MYA-3404
Source: Gene Ontology annotations
Aspect: biological process
Evidence codes: IEA electronic annotation

The series of events leading to chemical and structural alterations of an existing cell wall that can result in loosening, increased extensibility or disassembly.

Genes annotated directly (3):
- CDC42 (Rho family GTPase): acts upstream of or within, IEA
- CEK1 (mitogen-activated serine/threonine-protein kinase): acts upstream of or within, IEA
- CTRG_04036 (uncharacterized protein): acts upstream of or within, IEA

Identifier: GO:0042545
Parent terms: is a cell wall organization
